Gene list: xanthophore
Species: Danio rerio
Database: FishEnrichr library Phenotype GeneRIF
Set type: genes linked to the term through PubMed papers that mention both

Genes (9):
paics, plin6, leo1, gart, mitfa, kctd15b, sox10, sox5, foxd3
